Compound: PD182850
Species: Homo sapiens
Database: Probes & Drugs

Targets (16):
- GABRA1 (gamma-aminobutyric acid type A receptor subunit alpha1): biochemical pActivity 7.72
- GABRG3 (gamma-aminobutyric acid type A receptor subunit gamma3): biochemical pActivity 7.72
- GABRA6 (gamma-aminobutyric acid type A receptor subunit alpha6): biochemical pActivity 7.72
- GABRQ (gamma-aminobutyric acid type A receptor subunit theta): biochemical pActivity 7.72
- GABRA3 (gamma-aminobutyric acid type A receptor subunit alpha3): biochemical pActivity 7.72
- GABRG2 (gamma-aminobutyric acid type A receptor subunit gamma2): biochemical pActivity 7.72
- GABRG1 (gamma-aminobutyric acid type A receptor subunit gamma1): biochemical pActivity 7.72
- GABRB1 (gamma-aminobutyric acid type A receptor subunit beta1): biochemical pActivity 7.72
- GABRE (gamma-aminobutyric acid type A receptor subunit epsilon): biochemical pActivity 7.72
- GABRD (gamma-aminobutyric acid type A receptor subunit delta): biochemical pActivity 7.72
- GABRA4 (gamma-aminobutyric acid type A receptor subunit alpha4): biochemical pActivity 7.72
- GABRA5 (gamma-aminobutyric acid type A receptor subunit alpha5): biochemical pActivity 7.72
- GABRB3 (gamma-aminobutyric acid type A receptor subunit beta3): biochemical pActivity 7.72
- GABRA2 (gamma-aminobutyric acid type A receptor subunit alpha2): biochemical pActivity 7.72
- GABRB2 (gamma-aminobutyric acid type A receptor subunit beta2): biochemical pActivity 7.72
- GABRP (gamma-aminobutyric acid type A receptor subunit pi): biochemical pActivity 7.72
